Organism: Homo sapiens
Source: Harmonizome dataset Virus MINT Protein-Virus Interactions
Set type: virus
Association: protein-virus associations from curated protein interaction studies
Measurement: association by literature curation

Genes (10):
- BRD4 (bromodomain containing 4)
- DLG1 (discs large MAGUK scaffold protein 1)
- FBLN1 (fibulin 1)
- HDAC1 (histone deacetylase 1)
- HDAC2 (histone deacetylase 2)
- MAGI1 (membrane associated guanylate kinase, WW and PDZ domain containing 1)
- RB1 (RB transcriptional corepressor 1)
- RCN2 (reticulocalbin 2)
- TP53 (tumor protein p53)
- UBE3A (ubiquitin protein ligase E3A)

Set: Human papillomavirus type 31
